Organism: Xenopus tropicalis
Source: Alliance of Genome Resources disease annotations
Evidence codes: IEA electronic annotation

Associated genes (1):
- znf711 (zinc finger protein 711): implicated via orthology, IEA based on ZNF711 (Hsa)

Disease: non-syndromic X-linked intellectual disability 97
A non-syndromic X-linked intellectual disability characterized by mild to moderate intellectual disability with speech delay that has material basis in mutation in the ZNF711 gene on chromosome Xq21.1.
Identifier: DOID:0112046
Synonyms: INTELLECTUAL DISABILITY, X-LINKED 97; MRX65; MRX97; MRXZ; nonsyndromic X-linked intellectual developmental disorder 97; XLID97
Parent terms: is a non-syndromic X-linked intellectual disability
